Relations of Homo sapiens IL2RA in MSigDB transcription factor motif sets, through Pathway Commons

IL2RA has its expression controlled by AR; ETV4; FOXJ2; GABPA; GABPB2; NF1; NR6A1; REL; RELA.